Set: phox
Species: Homo sapiens
Database: Harmonizome dataset GeneRIF Biological Term Annotations
Set type: biological term
Association: gene-biological term associations from literature-supported statements describing functions of genes
Measurement: association by literature curation

Genes (24):
SH3PXD2A, SNX10, TYK2, SNX11, NOX1, CD44, SNX2, PLD2, PRDX6, INPP5D, CYBB, SGK3, CYBA, EGFR, NOX4, DDX41, PHOX2B, NCF1, DNM1, NTRK2, BDNF, TNF, NSFL1C, PLD1
